Relations of Homo sapiens SNORD38A in curated interaction databases, through Pathway Commons

SNORD38A interacts with SIRT7 (BioGRID) [PMID 26867678].